Organism: Macaca mulatta
Source: Gene Ontology annotations
Aspect: biological process
Further genes annotated only to more specific terms: 758
Evidence codes: IBA biological aspect of ancestor; IEA electronic annotation

Genes annotated directly (1):
- IL4 (interleukin 4): involved in, IEA; IBA

Genes annotated directly: involved in, IBA (9):
CARD10, CARD14, CARD9, FGL1, INPP5D, INPPL1, OTUD5, PDCD1, SPN

Genes annotated directly: involved in, IEA (24):
BTLA, C4BPA, CD200, CD22, CD247, CD40, CD46, CD8B, CR1, CSK, DENND1B, ENTPD7, FCER1G, FKBP1A, HCST, LAG3, NXPE3, PIANP, SH2D1A, SMAD3, SPPL2A, SYK, TRPM7, VSIR

GO term: regulation of immune response
Any process that modulates the frequency, rate or extent of the immune response, the immunological reaction of an organism to an immunogenic stimulus.
Identifier: GO:0050776
Parent terms: is a regulation of immune system process; is a regulation of response to stimulus
Regulates: regulates immune response
Child terms with annotated genes: immune response-regulating signaling pathway (272); regulation of adaptive immune response (153); regulation of type 2 immune response (20); regulation of immune response to tumor cell (26); regulation of inflammatory response to antigenic stimulus (20); regulation of humoral immune response (32); regulation of eosinophil degranulation (2); regulation of neutrophil degranulation (5); regulation of memory T cell differentiation (5); regulation of innate immune response (392); regulation of T-helper cell differentiation (25); negative regulation of immune response (133); positive regulation of immune response (536); regulation of antigen receptor-mediated signaling pathway (60); regulation of Fc receptor mediated stimulatory signaling pathway (6); regulation of plasma cell differentiation (2); regulation of T cell activation via T cell receptor contact with antigen bound to MHC molecule on antigen presenting cell (4)
